Myasthenia Gravis, Ocular
Homo sapiens, Harmonizome dataset DisGeNET Gene-Disease Associations

Link: https://www.disgenet.org/browser/0/1/0/C0751340
Set type: disease
Association: gene-disease associations curated from genetic association studies
Measurement: genetic association by data aggregation from genome-wide association and other genetic association studies

Genes (15):
- CFB (complement factor B)
- RBM45 (RNA binding motif protein 45)
- TNF (tumor necrosis factor)
- MUSK (muscle associated receptor tyrosine kinase)
- ACHE (acetylcholinesterase (Yt blood group))
- HLA-A (major histocompatibility complex, class I, A)
- HLA-B (major histocompatibility complex, class I, B)
- OMG (oligodendrocyte myelin glycoprotein)
- FAS (Fas cell surface death receptor)
- HLA-DPB1 (major histocompatibility complex, class II, DP beta 1)
- HLA-DRB1 (major histocompatibility complex, class II, DR beta 1)
- POMC (proopiomelanocortin)
- HLA-DQA1 (major histocompatibility complex, class II, DQ alpha 1)
- MBD5 (methyl-CpG binding domain protein 5)
- RBM19 (RNA binding motif protein 19)
